# Reduced tissue fatty aldehyde dehydrogenase activity

Organism: Homo sapiens
Source: Human Phenotype Ontology gene annotations

Activity of fatty aldehyde dehydrogenase (EC 1.2.1.3) in tissues below the lower limit of normal. The activity can be measured in multiple tissues including culutured fibroblasts and leukocytes.

Genes with this phenotype in their diseases (1):
- ALDH3A2 (aldehyde dehydrogenase 3 family member A2): Sjogren-Larsson syndrome (OMIM:270200, 7/7)

Identifier: HP:6000720
Parent terms: is a Abnormal tissue enzyme concentration or activity
